Organism: Homo sapiens
Source: Enrichr library Virus-Host PPI P-HIPSTer 2020
Set type: human proteins that interact, or are predicted to interact, with a virus or viral protein
Resource: http://phipster.org/

Genes (27):
- STAT3 (signal transducer and activator of transcription 3)
- YWHAH (tyrosine 3-monooxygenase/tryptophan 5-monooxygenase activation protein eta)
- CSNK2A1 (casein kinase 2 alpha 1)
- AHCY (adenosylhomocysteinase)
- YWHAE (tyrosine 3-monooxygenase/tryptophan 5-monooxygenase activation protein epsilon)
- SUMO2 (small ubiquitin like modifier 2)
- BAG3 (BAG cochaperone 3)
- B2M (beta-2-microglobulin)
- VCAM1 (vascular cell adhesion molecule 1)
- YWHAB (tyrosine 3-monooxygenase/tryptophan 5-monooxygenase activation protein beta)
- NDUFA9 (NADH:ubiquinone oxidoreductase subunit A9)
- PAICS (phosphoribosylaminoimidazole carboxylase and phosphoribosylaminoimidazolesuccinocarboxamide synthase)
- ELAVL1 (ELAV like RNA binding protein 1)
- ARHGEF4 (Rho guanine nucleotide exchange factor 4)
- STAT1 (signal transducer and activator of transcription 1)
- SIRT1 (sirtuin 1)
- EGFR (epidermal growth factor receptor)
- YWHAG (tyrosine 3-monooxygenase/tryptophan 5-monooxygenase activation protein gamma)
- SFN (stratifin)
- YWHAQ (tyrosine 3-monooxygenase/tryptophan 5-monooxygenase activation protein theta)
- VCP (valosin containing protein)
- YWHAZ (tyrosine 3-monooxygenase/tryptophan 5-monooxygenase activation protein zeta)
- BRCA1 (BRCA1 DNA repair associated)
- SRC (SRC proto-oncogene, non-receptor tyrosine kinase)
- FN1 (fibronectin 1)
- PSMD4 (proteasome 26S subunit ubiquitin receptor, non-ATPase 4)
- GRB2 (growth factor receptor bound protein 2)

Set: Monkeypox virus palmytilated EEV membrane protein
